Set: PMC11274024__F6
Species: Homo sapiens
Database: Harmonizome dataset PFOCR Pathway Figure Associations 2024
Description: Different cellular events in RG7388-resistant CLL samples (Pathway Figure Optical Character Recognition, )
Study: PMC11274024
Link: https://pfocr.wikipathways.org/figures/PMC11274024__F6.html
Set type: pathway
Association: protein-pathway associations extracted from figures in published literature
Measurement: association by literature curation

Genes (16):
ZMAT3, TNFRSF10D, FAS, DDB2, CDKN1A, AEN, PCNA, MDM2, ASCC3, XPC, BBC3, PHLDA3, BAX, TP53INP1, DRAM1, TNFRSF10B
